# histone H3-K9 deacetylation

Organism: Homo sapiens
Source: miEAA, miRPathDB GO Biological process mature

microRNAs (1):
- hsa-miR-34a-5p
